# adh

Organism: Homo sapiens
Source: Harmonizome dataset GeneRIF Biological Term Annotations
Set type: biological term
Association: gene-biological term associations from literature-supported statements describing functions of genes
Measurement: association by literature curation

Genes (20):
- ADH1A (alcohol dehydrogenase 1A (class I), alpha polypeptide)
- ADH1B (alcohol dehydrogenase 1B (class I), beta polypeptide)
- ADH1C (alcohol dehydrogenase 1C (class I), gamma polypeptide)
- ADH4 (alcohol dehydrogenase 4 (class II), pi polypeptide)
- ADH5 (alcohol dehydrogenase 5 (class III), chi polypeptide)
- ADH6 (alcohol dehydrogenase 6 (class V))
- ADH7 (alcohol dehydrogenase 7 (class IV), mu or sigma polypeptide)
- ALDH2 (aldehyde dehydrogenase 2 family member)
- ALDH3A1 (aldehyde dehydrogenase 3 family member A1)
- APOB (apolipoprotein B)
- APOE (apolipoprotein E)
- AVP (arginine vasopressin)
- CEACAM6 (CEA cell adhesion molecule 6)
- CYP2E1 (cytochrome P450 family 2 subfamily E member 1)
- KL (klotho)
- LDLR (low density lipoprotein receptor)
- MUC1 (mucin 1, cell surface associated)
- NPPA (natriuretic peptide A)
- NUCKS1 (nuclear casein kinase and cyclin dependent kinase substrate 1)
- PCSK9 (proprotein convertase subtilisin/kexin type 9)
